cytoplasmic vesicle membrane
Arabidopsis thaliana, Gene Ontology annotations

The lipid bilayer surrounding a cytoplasmic vesicle.

Identifier: GO:0030659
Parent terms: is a vesicle membrane; part of cytoplasmic vesicle
Child terms with annotated genes: endosome membrane (174); transport vesicle membrane (52); Golgi-associated vesicle membrane (35); coated vesicle membrane (80); endocytic vesicle membrane (4); aleurone grain membrane (4)
Aspect: cellular component
Evidence codes: EXP inferred from experiment; IDA direct assay; IEA electronic annotation; ISS sequence or structural similarity

Genes annotated directly (7):
- AT3G11130 (Clathrin, heavy chain): located in, ISS; IEA
- CAX9 (cation exchanger 9): located in, IDA PMID:18775974
- CNGC18 (cyclic nucleotide-gated channel 18): located in, EXP PMID:17726111; IEA
- Phox1 (Octicosapeptide/Phox/Bem1p (PB1) domain-containing protein / tetratricopeptide repeat (TPR)-containing protein): located in, EXP PMID:28096376; IEA
- PI-4KBETA1 (phosphatidylinositol 4-OH kinase beta1): located in, IDA PMID:12805633; IEA
- PI-4KBETA2 (phosphatidylinositol 4-OH kinase beta2): located in, ISS; IEA
- RHD4 (Phosphoinositide phosphatase family protein): located in, EXP PMID:18281508; IEA

Genes annotated directly: located in, IEA (21):
AT1G47830, AT1G69420, AT2G02970, AT2G20760, AT2G20790, AT2G40990, AT3G04970, AT3G08530, AT3G22180, AT3G50860, AT3G51890, AT4G01730, AT4G22750, AT5G04270, AT5G05070, CLC2, PAT2, RABA4D, SWEET9, TIP1, ZIP4

Further genes annotated to more specific terms (249):
ABCI18, ADS1, AGD1, AGD2, AGD4, AGP12, AGP13, AGP14, AGP21, alpha-ADR, AP19, ARA6, ARA7, ARLA1A, ARLA1B, ARLA1C, ARLA1D, AT1G05520, AT1G05780, AT1G08350, AT1G08670, AT1G09330, AT1G10730, AT1G12470, AT1G14670,
AT1G15370, AT1G18830, AT1G20110, AT1G22610, AT1G22860, AT1G22870, AT1G30630, AT1G32410, AT1G48550, AT1G50970, AT1G51570, AT1G52360, AT1G60070, AT1G60970, AT1G62020, AT1G71300, AT1G71410, AT1G79990, AT2G01690, AT2G01970, AT2G17990, AT2G19240, AT2G21390, AT2G21630, AT2G24170,
AT2G25350, AT2G27460, AT2G30050, AT2G31710, AT2G32760, AT2G34840, AT2G36680, AT2G38410, AT2G38830, AT2G43160, AT2G45670, AT3G01340, AT3G09800, AT3G12010, AT3G15380, AT3G15920, AT3G15980, AT3G23350, AT3G23660, AT3G28270, AT3G31960, AT3G46540, AT3G56920, AT3G57880, AT3G59290,
AT3G59440, AT3G63460, AT4G01810, AT4G08520, AT4G11380, AT4G11610, AT4G12650, AT4G14160, AT4G23460, AT4G29950, AT4G30240, AT4G31480, AT4G31490, AT4G32160, AT4G32640, AT4G34450, AT4G35410, AT5G03345, AT5G04920, AT5G05010, AT5G11490, AT5G11710, AT5G19700, AT5G22780, AT5G25100,
AT5G35160, AT5G37310, AT5G43670, AT5G45560, AT5G46630, AT5G47480, AT5G47490, AT5G52050, AT5G52270, AT5G53330, AT5G57210, AT5G64500, AT5G65687, ATMIN7, AVP1, BAK1, BIK1, BOR1, BRI1, CEF, CR4, CRLK1, DEK1, delta-ADR, ECA3,
EDR1, EDR2, EHD1, EHD2, ELC, ELC-Like, EMP1, ERMO2, EXT-like, FAB1A, FAB1B, FAB1C, FAB1D, FLS2, GAMMA-ADAPTIN 1, GC6, GN, GRV2, HAP13, HIT1, MAG1, MEMB11, MEMB12, MPI7, MSBP1,
MSS3, MTM1, NCRK, NHX5, NHX6, NPSN11, NPSN12, NPSN13, NRAMP6, POK, PRA1.A2, PRA1.A3, PRA1.B1, PRA1.B2, PRA1.B3, PRA1.B4, PRA1.B5, PRA1.E, PRA1.F1, PRA1.F4, PRA1.G1, PRA7, RAB11c, RAB7B, RABA1d,
RABA2b, RABA2c, RABA2D, RABA3, RABA4B, RGS1, RHA1, SAR1, SAR1B, SAR2, SARA1A, SC3, SCAMP2, SCAMP3, SCAMP4, SCAMP5, SEC22, SFC, SGR4, SKD1, SNF7.1, SNF7.2, SNX1, SNX2a, SNX2b,
SOL1, SPPL1, SPPL2, SPPL3, SPPL4, SPPL5, SYP51, SYP52, SYTA, TMN1, TMN6, TMN7, VAMP721, VAMP724, VAMP725, VAMP726, VAMP727, VHA-A1, VPS15, VPS2.1, VPS2.2, VPS2.3, VPS20.1, VPS20.2, VPS22,
VPS24.1, VPS24.2, VPS25, VPS26A, VPS26B, VPS28-1, VPS28-2, VPS35A, VPS35B, VPS35C, VPS37-1, VPS46.1, VPS46.2, VPS60.1, VPS60.2, VSR1, VSR2, VSR3, VSR4, VSR5, VSR6, VTI13, VTI1B, ZF14
